Organism: Canis lupus familiaris
Source: Gene Ontology annotations
Aspect: cellular component
Evidence codes: IBA biological aspect of ancestor; IEA electronic annotation

Genes annotated directly (1):
- BAZ1B (bromodomain adjacent to zinc finger domain 1B): part of, IEA; IBA

GO term: WICH complex
An ISWI complex that contains an ATPase subunit of the ISWI family (specifically SNF2H in mammals, which contain two ISWI homologs) and WSTF (Williams Syndrome Transcription Factor). WICH plays roles in regulation of RNAP I and III transcription and in DNA replication and repair.
Identifier: GO:0090535
Parent terms: is a ISWI-type complex
